Organism: Candida tropicalis MYA-3404
Source: Gene Ontology annotations
Aspect: cellular component
Further genes annotated only to more specific terms: 984
Evidence codes: IEA electronic annotation

Genes annotated directly: located in, IEA (236):
ABP1, ACE2, ADR1, APE2, APN1, APN2, ARF1, ARF2, ARF3, ARL1, ARL3, BCR1, BEM2, BEM3, BUB2, BUD2, BUD5, CAS5, CDC24, CDC42, CDL1, CIC1, CRL1, CRZ1, CRZ2,
CSC25, CSR1, CTRG_00080, CTRG_00104, CTRG_00126, CTRG_00378, CTRG_00419, CTRG_00454, CTRG_00470, CTRG_00553, CTRG_00634, CTRG_00666, CTRG_00667, CTRG_00777, CTRG_00804, CTRG_00895, CTRG_00920, CTRG_00948, CTRG_00964, CTRG_01025, CTRG_01026, CTRG_01137, CTRG_01147, CTRG_01166, CTRG_01241,
CTRG_01376, CTRG_01379, CTRG_01402, CTRG_01448, CTRG_01463, CTRG_01693, CTRG_01707, CTRG_01738, CTRG_01894, CTRG_01933, CTRG_01953, CTRG_02010, CTRG_02089, CTRG_02130, CTRG_02136, CTRG_02237, CTRG_02307, CTRG_02731, CTRG_02758, CTRG_02828, CTRG_02893, CTRG_02911, CTRG_02928, CTRG_02943, CTRG_03076,
CTRG_03077, CTRG_03083, CTRG_03087, CTRG_03129, CTRG_03218, CTRG_03261, CTRG_03301, CTRG_03530, CTRG_03547, CTRG_03582, CTRG_03662, CTRG_03803, CTRG_03808, CTRG_03924, CTRG_03968, CTRG_04074, CTRG_04166, CTRG_04202, CTRG_04248, CTRG_04270, CTRG_04369, CTRG_04392, CTRG_04487, CTRG_04574, CTRG_04632,
CTRG_04651, CTRG_04671, CTRG_04721, CTRG_04819, CTRG_04883, CTRG_04925, CTRG_05254, CTRG_05288, CTRG_05356, CTRG_05508, CTRG_05603, CTRG_05620, CTRG_05834, CTRG_06035, CTRG_06099, CTRG_06131, CTRG_06189, CTRG_06225, DCR1, DPB4, ECM25, ENO1, FGR15, GEA2, GGA2,
GSP1, GYP1, GYP2, GYP5, GYP7, GYP8, HAP3, HAP31, HAP5, HFL1, HFL2, HGC1, IFM1, IMG2, IQG1, IRA2, KEM1, LRG1, LTE1, MIG1, MIH1, MNL1, MRP2, MRP20, MRP7,
MRPL3, MRPL6, MRPL8, MRPS9, MRT4, MSN4, NCB2, NRG1, NRP1, NTF2, OFI1, PKC1, PRP39, PRP42, PZF1, RAC1, RAT1, REI1, REX2, REX3, RGA2, RGD1, RHO1, RHO2, RIM101,
RIM13, RME1, ROM2, RPL10, RPL10A, RPL11, RPL13, RPL15A, RPL17B, RPL18, RPL19A, RPL21A, RPL27A, RPL28, RPL29, RPL3, RPL38, RPL5, RPL9B, RPN4, RPP0, RPP1A, RPP1B, RPP2B, RPS1,
RPS12, RPS14B, RPS18, RPS20, RPS22A, RPS23A, RPS26A, RPS27, RPS27A, RPS3, RPS42, RPS5, RPS6A, RPS7A, RPS8A, RRP6, RSP5, SAC7, SAR1, SEC7, SFP1, STP1, STP2, STP4, SWI1,
TOM1, TRS20, TRY4, TRY5, TSC2, TUF1, TUS1, UBI3, VPS36, WOR4, YUH2

GO term: intracellular anatomical structure
A component of a cell contained within (but not including) the plasma membrane. In eukaryotes it includes the nucleus and cytoplasm.
Identifier: GO:0005622
Synonyms: internal to cell; intracellular; protoplasm
Parent terms: is a cellular anatomical structure
Child terms with annotated genes: exosome (RNase complex) (4); cytoplasm (532); proteasome accessory complex (1); methyltransferase complex (2); intracellular organelle (870)
